negative regulation of neurofibrillary tangle assembly (GO:1902997)
Homo sapiens, miEAA, GO Annotations indirect mature

microRNAs (2):
hsa-miR-1229-3p hsa-miR-127-5p
